Organism: Gallus gallus
Source: Gene Ontology annotations
Aspect: biological process
Evidence codes: IEA electronic annotation

Genes annotated directly (1):
- POU4F2 (POU class 4 homeobox 2): involved in, IEA

Further genes annotated to more specific terms (3):
ATOH7, NELL2, SLIT2

GO term: regulation of retinal ganglion cell axon guidance
Any process that modulates the frequency, rate, or extent of retinal ganglion cell axon guidance, the process in which the migration of an axon growth cone of a retinal ganglion cell (RGC) is directed to its target in the brain in response to a combination of attractive and repulsive cues.
Identifier: GO:0090259
Parent terms: is a regulation of axon guidance
Regulates: regulates retinal ganglion cell axon guidance
Child terms with annotated genes: negative regulation of retinal ganglion cell axon guidance (2); positive regulation of retinal ganglion cell axon guidance (1)
